Set: Melanocytic nevus of skin
Species: Homo sapiens
Database: Enrichr library DisGeNET
Set type: genes associated with a disease
Resource: https://www.disgenet.org

Genes (64):
VCAN, LGALS9, S100B, HSPA8, TP53, PCBP4, BCL2, PHLDA1, CCND1, XAF1, DICER1, MIR34A, SOCS1, PPP1R13L, STK11, EZH2, MSH2, MAOA, EIF4E, AMACR, PCNA, PTGS2, MIRLET7C, PRKCB, HIF1A,
MC1R, MIA, OPN1LW, HSP90AA1, TP73, NRAS, DPH3, GAB2, HGF, MIR200C, MYC, MT-CO2, SLC12A9, MAP2, MIR210, CREBBP, HRAS, RASSF1, ARHGAP24, SHOX, EIF2S1, CDKN1A, CTNNBIP1, S100A1, CYP24A1,
PAG1, HDAC1, KDM5B, MCM3AP, SLC2A1, STS, METAP2, MTAP, ESPN, PYCARD, MCAM, MMP1, CDKN2A, BRAF
